# Lck inhibitor 2

Organism: Homo sapiens
Source: Probes & Drugs

Targets (22):
- BLK (BLK proto-oncogene, Src family tyrosine kinase): biochemical pActivity 9.0
- BMX (BMX non-receptor tyrosine kinase): biochemical pActivity 7.44
- BTK (Bruton tyrosine kinase): biochemical pActivity 8.05
- COQ8B (coenzyme Q8B): biochemical pActivity 6.89
- CSK (C-terminal Src kinase): biochemical pActivity 7.55
- EPHA1 (EPH receptor A1): biochemical pActivity 8.3
- EPHA2 (EPH receptor A2): biochemical pActivity 8.1
- EPHA3 (EPH receptor A3): biochemical pActivity 10.0
- EPHA4 (EPH receptor A4): biochemical pActivity 8.3
- EPHA5 (EPH receptor A5): biochemical pActivity 8.52
- EPHA6 (EPH receptor A6): biochemical pActivity 7.7
- EPHB2 (EPH receptor B2): biochemical pActivity 8.15
- EPHB3 (EPH receptor B3): biochemical pActivity 7.09
- FGR (FGR proto-oncogene, Src family tyrosine kinase): biochemical pActivity 9.52
- FYN (FYN proto-oncogene, Src family tyrosine kinase): biochemical pActivity 9.4
- LCK (LCK proto-oncogene, Src family tyrosine kinase): biochemical pActivity 7.85
- LYN (LYN proto-oncogene, Src family tyrosine kinase): biochemical pActivity 8.52
- PTK6 (protein tyrosine kinase 6): biochemical pActivity 8.7
- SYK (spleen associated tyrosine kinase): biochemical pActivity 7.58
- TXK (TXK tyrosine kinase): biochemical pActivity 8.35
- TYRO3 (TYRO3 protein tyrosine kinase): biochemical pActivity 6.58
- YES1 (YES proto-oncogene 1, Src family tyrosine kinase): biochemical pActivity 9.0
